# 2-cell stage conceptus (part 2 of 2)

Organism: Mus musculus
Source: Alliance of Genome Resources curated wild-type expression
Aspect: anatomical structure
Further genes annotated only to more specific terms: 375

Genes expressed here, continued:
- Mxd4: (TS02, RT-PCR) PMID:20412781
- Mxi1: (TS02, RT-PCR) PMID:27869233
- Mybl1: (TS02, RT-PCR) PMID:20412781
- Mybl2: (TS02, RT-PCR) PMID:20412781
- Mycn: (TS02, RT-PCR) PMID:20412781
- Mynn: (TS02, RT-PCR) PMID:20412781
- n-R5-8s1: (TS02, RT-PCR) PMID:35554497
- n-R5s28: (TS02, RT-PCR) PMID:35554497
- Nanog: (TS02, RT-PCR) PMID:12609610; (TS02, RT-PCR) PMID:19022741
- Nanos1: (TS02, RT-PCR) PMID:12834871
- Nans: (TS02, RT-PCR) PMID:16930510
- Nat10 (N-acetyltransferase 10): (TS02, RT-PCR) PMID:31406667
- Nav2: (TS02, RT-PCR) PMID:16964442
- Ncoa1: (TS02, RT-PCR) PMID:20412781
- Ncoa2: (TS02, RT-PCR) PMID:20412781; (TS02, RT-PCR) PMID:19539053
- Ncoa3: (TS02, RT-PCR) PMID:20412781
- Ncor1: (TS02, RT-PCR) PMID:20412781
- Ndrg1: (TS02, RT-PCR) PMID:30482269
- Ndrg4: (TS02, RT-PCR) PMID:16964442
- Ndufa13: (TS02, RT-PCR) PMID:25561158; (TS02, western) PMID:25561158
- Ndufa2 (NADH:ubiquinone oxidoreductase subunit A2): (TS02, RT-PCR) PMID:16930510
- Ndufb4: (TS02, RT-PCR) PMID:16930510
- Nelfe: (TS02, RT-PCR) PMID:31406667
- Nfat5: (TS02, RT-PCR) PMID:20412781
- Nfatc1: (TS02, RT-PCR) PMID:20412781
- Nfe2l1: (TS02, RT-PCR) PMID:20412781
- Nfil3: (TS02, RT-PCR) PMID:20412781
- Nfkb1: (TS02, RT-PCR) PMID:20412781
- Nfkb2: (TS02, RT-PCR) PMID:20412781
- Nfkbia: (TS02, RT-PCR) PMID:20412781
- Nfya: (TS02, RT-PCR) PMID:20412781
- Nfyb: (TS02, RT-PCR) PMID:20412781
- Nfyc: (TS02, RT-PCR) PMID:20412781
- Nlrp14: (TS02, RT-PCR) PMID:17015433
- Nlrp2: (TS02, immunohistochemistry) PMID:22295082; (TS02, western) PMID:22295082; 2 more
- Nlrp4e: (TS02, RT-PCR) PMID:23708922
- Nlrp4f: (TS02, western) PMID:31575650; (TS02, RT-PCR) PMID:31575650; 1 more
- Nlrp4g: (TS02, immunohistochemistry) PMID:25384339; (TS02, western) PMID:23751860; 3 more
- Nlrp5: (TS02, western) PMID:18804437; (TS02, western) PMID:18057100; 2 more
- Nlrp9b: (TS02, western) PMID:26411641
- Nobox: (TS02, RT-PCR) PMID:20412781; (TS02, RT-PCR) PMID:35104175
- Noc4l: (TS02, RT-PCR) PMID:28012024
- Nop2: (TS02, RT-PCR) PMID:26632338
- Npm2: (TS02, RT-PCR) PMID:17044029; (TS02, western) PMID:17044029
- Nr1d1: (TS02, RT-PCR) PMID:20412781
- Nr1d2: (TS02, RT-PCR) PMID:20412781
- Nr1h3 (nuclear receptor subfamily 1, group H, member 3): (TS02, RT-PCR) PMID:20412781
- Nr2e3: (TS02, RT-PCR) PMID:20412781
- Nr2f2: (TS02, RT-PCR) PMID:20412781
- Nr3c1 (nuclear receptor subfamily 3, group C, member 1): (TS02, RT-PCR) PMID:20412781
- Nr5a2 (nuclear receptor subfamily 5, group A, member 2): (TS02, RT-PCR) PMID:20412781; (TS02, RT-PCR) PMID:38386558
- Nr6a1: (TS02, RT-PCR) PMID:20412781
- Nrap: (TS02, RT-PCR) PMID:20412781
- Nrf1: (TS02, RT-PCR) PMID:15895466
- Nrp1: (TS02, RT-PCR) PMID:16964442
- Nufip1: (TS02, RT-PCR) PMID:20412781
- Obox1: (TS02, RT-PCR) PMID:17676645; (TS02, RT-PCR) PMID:20412781
- Obox2: (TS02, RT-PCR) PMID:17676645
- Obox3: (TS02, RT-PCR) PMID:17676645; (TS02, RT-PCR) PMID:20412781; 1 more
- Obox5: (TS02, RT-PCR) PMID:38786074; (TS02, RT-PCR) PMID:17676645; 1 more
- Obox6 (oocyte specific homeobox 6): (TS02, RT-PCR) PMID:17676645
- Ociad1: (TS02, RT-PCR) PMID:37669129
- Ocln: (TS02, western) PMID:10648241; (TS02, RT-PCR) PMID:10648241
- Omt2b: (TS02, RT-PCR) PMID:35104175
- Onecut1: (TS02, RT-PCR) PMID:20412781
- Ooep: (TS02, immunohistochemistry) PMID:18804437; (TS02, western) PMID:18804437
- Opa1: (TS02, RT-PCR) PMID:36167966
- Oprd1 (opioid receptor, delta 1): (TS02, RT-PCR) PMID:24855103
- Oprk1: (TS02, RT-PCR) PMID:24855103
- Oprm1: (TS02, RT-PCR) PMID:24855103
- Orc6: (TS02, RT-PCR)
- Otx1: (TS02, RT-PCR) PMID:20412781
- Ovol1: (TS02, RT-PCR) PMID:20412781
- Ovol2: (TS02, RT-PCR) PMID:20412781
- Pabpc1: (TS02, RT-PCR) PMID:15630085; (TS02, northern) PMID:9883581
- Pabpc1l: (TS02, RT-PCR) PMID:30302808; (TS02, RT-PCR) PMID:15630085
- Paf1: (TS02, RT-PCR) PMID:20412781
- Pafah1b1 (platelet-activating factor acetylhydrolase, isoform 1b, subunit 1): (TS02, western) PMID:12950100
- Pals1: (TS02, RT-PCR) PMID:29155075
- Parp1: (TS02, RT-PCR) PMID:31406667
- Parp12 (poly (ADP-ribose) polymerase family, member 12): (TS02, RT-PCR) PMID:20412781
- Patj: (TS02, RT-PCR) PMID:29155075
- Patz1: (TS02, RT-PCR) PMID:20412781
- Pax6: (TS02, RT-PCR) PMID:20412781
- Pbrm1: (TS02, RT-PCR) PMID:20412781; (TS02, RT-PCR) PMID:27869233
- Pbx2: (TS02, RT-PCR) PMID:20412781
- Pbx3: (TS02, RT-PCR) PMID:20412781
- Pcsk1: (TS02, RT-PCR) PMID:16163737; (TS02, western) PMID:16163737
- Pcsk4: (TS02, RT-PCR) PMID:16163737
- Pcsk5: (TS02, RT-PCR) PMID:16163737
- Pcsk6: (TS02, RT-PCR) PMID:16163737
- Pcsk7: (TS02, RT-PCR) PMID:16163737
- Pdcd4: (TS02, northern) PMID:9771644
- Pdlim1: (TS02, RT-PCR) PMID:20412781
- Pdpk1: (TS02, western) PMID:33052068
- Pds5b (PDS5 cohesin associated factor B): (TS02, RT-PCR) PMID:20412781
- Peg3: (TS02, RT-PCR) PMID:20412781
- Pemt (phosphatidylethanolamine N-methyltransferase): (TS02, RT-PCR) PMID:27869233
- Pgrmc1: (TS02, RT-PCR) PMID:31406667
- Phc1: (TS02, RT-PCR) PMID:20412781
- Phf1: (TS02, RT-PCR) PMID:20412781
- Phf10 (PHD finger protein 10): (TS02, RT-PCR) PMID:20412781
- Phf13: (TS02, RT-PCR) PMID:20412781
- Phf14: (TS02, RT-PCR) PMID:20412781
- Phf2: (TS02, RT-PCR) PMID:20412781
- Phf20: (TS02, RT-PCR) PMID:20412781
- Phf20l1: (TS02, RT-PCR) PMID:20412781
- Phf21a: (TS02, RT-PCR) PMID:20412781
- Phf23: (TS02, RT-PCR) PMID:20412781
- Phf6: (TS02, RT-PCR) PMID:27869233
- Phf8: (TS02, RT-PCR) PMID:20412781
- Phtf1: (TS02, RT-PCR) PMID:20412781
- Pias1: (TS02, RT-PCR) PMID:20412781
- Pias2: (TS02, RT-PCR) PMID:20412781
- Pias3: (TS02, RT-PCR) PMID:20412781
- Pias4: (TS02, RT-PCR) PMID:20412781
- Pitrm1: (TS02, RT-PCR) PMID:15919778
- Pknox1: (TS02, RT-PCR) PMID:20412781
- Pla2g4c: (TS02, western) PMID:15950603
- Plag1: (TS02, RT-PCR) PMID:20412781
- Plagl2: (TS02, RT-PCR) PMID:20412781
- Plat: (TS02, RT-PCR) PMID:35104175
- Plaur: (TS02, RT-PCR) PMID:7743917
- Plcb1: (TS02, RT-PCR) PMID:17634444
- Plcb2: (TS02, RT-PCR) PMID:17634444
- Plcb3: (TS02, immunohistochemistry) PMID:9883896
- Plcg1: (TS02, RT-PCR) PMID:17634444
- Plcg2 (phospholipase C, gamma 2): (TS02, RT-PCR) PMID:17634444
- Plpp4: (TS02, RT-PCR) PMID:27869233
- Plxna1: (TS02, RT-PCR) PMID:20412781
- Plxna2: (TS02, RT-PCR) PMID:20412781
- Plxnc1: (TS02, RT-PCR) PMID:20412781
- Pml: (TS02, RT-PCR) PMID:20412781
- Pms1: (TS02, RT-PCR) PMID:20412781
- Pnldc1: (TS02, RT-PCR) PMID:27869233
- Pogz: (TS02, RT-PCR) PMID:20412781
- Polb: (TS02, RT-PCR) PMID:18784354
- Pold2: (TS02, RT-PCR) PMID:36528861
- Pole3: (TS02, RT-PCR) PMID:20412781
- Pole4: (TS02, RT-PCR) PMID:20412781
- Polg: (TS02, RT-PCR) PMID:15895466
- Polg2: (TS02, RT-PCR) PMID:15895466
- Polr1d (polymerase (RNA) I polypeptide D): (TS02, RT-PCR) PMID:33022126
- Polr1h: (TS02, RT-PCR) PMID:20412781
- Polr2f: (TS02, RT-PCR) PMID:37669129
- Polr2k: (TS02, RT-PCR) PMID:21479251
- Polr3k: (TS02, RT-PCR) PMID:20412781
- Polrmt: (TS02, RT-PCR) PMID:15895466
- Pomt1: (TS02, RT-PCR) PMID:24297939
- Pomt2: (TS02, RT-PCR) PMID:24297939
- Pou2f1: (TS02, RT-PCR) PMID:20412781
- Pou2f2: (TS02, RT-PCR) PMID:20412781
- Pou5f1: (TS02, RT-PCR) PMID:18784354; (TS02, RT-PCR) PMID:19022741; 10 more
- Ppan: (TS02, RT-PCR) PMID:35554497
- Ppara: (TS02, RT-PCR) PMID:19531609; (TS02, RT-PCR) PMID:20412781
- Ppard (peroxisome proliferator activator receptor delta): (TS02, RT-PCR) PMID:20412781
- Ppia: (TS02, RT-PCR) PMID:37669129; (TS02, RT-PCR) PMID:20644252
- Ppp1r10 (protein phosphatase 1, regulatory subunit 10): (TS02, RT-PCR) PMID:20412781
- Ppp4r4: (TS02, RT-PCR) PMID:27869233
- Pprc1: (TS02, RT-PCR) PMID:22411706
- Prdm1: (TS02, RT-PCR) PMID:20412781
- Prdm16 (PR domain containing 16): (TS02, RT-PCR) PMID:20412781
- Prdm4: (TS02, RT-PCR) PMID:20412781
- Prdx2: (TS02, immunohistochemistry) PMID:19899112; (TS02, RT-PCR) PMID:19899112
- Prickle3: (TS02, RT-PCR) PMID:20412781
- Prim1: (TS02, RT-PCR)
- Prkaa1: (TS02, RT-PCR) PMID:24209762
- Prkca: (TS02, western) PMID:10882525
- Prkcd: (TS02, western) PMID:10882525
- Prkcg: (TS02, RT-PCR) PMID:10882525; (TS02, western) PMID:10882525
- Prkci: (TS02, western) PMID:10882525; (TS02, RT-PCR) PMID:10882525
- Prkcz: (TS02, RT-PCR) PMID:10882525; (TS02, western) PMID:10882525
- Prkd1: (TS02, western) PMID:10882525; (TS02, RT-PCR) PMID:10882525
- Prlr: (TS02, RT-PCR) PMID:15820039
- Prpf4b (pre-mRNA processing factor 4B): (TS02, RT-PCR)
- Prr14 (proline rich 14): (TS02, RT-PCR) PMID:20412781
- Prr3: (TS02, RT-PCR) PMID:20412781
- Prss23: (TS02, RT-PCR) PMID:15919778
- Prtn3: (TS02, RT-PCR) PMID:15919778
- Psmc4: (TS02, RT-PCR) PMID:15919778
- Ptafr: (TS02, RT-PCR) PMID:9282993; (TS02, northern) PMID:9282993
- Ptger4: (TS02, RT-PCR) PMID:16964442
- Ptges: (TS02, RT-PCR) PMID:12080039
- Pthlh: (TS02, RT-PCR) PMID:22808183
- Ptpn18: (TS02, RT-PCR) PMID:27869233
- Ptprv (protein tyrosine phosphatase receptor type V): (TS02, RT-PCR) PMID:8843390; (TS02, RT-PCR) PMID:8951793
- Qa2: (TS02, RT-PCR) PMID:9764360
- Rab13: (TS02, western) PMID:11025210; (TS02, RT-PCR) PMID:11025210
- Rac1: (TS02, RT-PCR) PMID:14516655
- Rad51ap1: (TS02, RT-PCR) PMID:15282163
- Raf1: (TS02, RT-PCR) PMID:15305288
- Ranbp2: (TS02, RT-PCR)
- Rara: (TS02, RT-PCR) PMID:20412781
- Rb1cc1: (TS02, RT-PCR) PMID:37669129
- Rbbp4: (TS02, RT-PCR) PMID:32285100; (TS02, RT-PCR) PMID:25788661
- Rbbp7: (TS02, RT-PCR) PMID:24317350; (TS02, western) PMID:24317350
- Rbm26: (TS02, RT-PCR) PMID:20412781
- Rbm38: (TS02, RT-PCR) PMID:16930510
- Rbpj: (TS02, RT-PCR) PMID:20412781
- Rcor2 (REST corepressor 2): (TS02, RT-PCR) PMID:20412781
- Reep5 (receptor accessory protein 5): (TS02, RT-PCR) PMID:16964442
- Rela: (TS02, RT-PCR) PMID:20412781
- Rest: (TS02, RT-PCR) PMID:20412781
- Ret (ret proto-oncogene): (TS02, RT-PCR) PMID:19580811
- Rfx1: (TS02, RT-PCR) PMID:20412781
- Rfx2: (TS02, RT-PCR) PMID:20412781
- Rfx5: (TS02, RT-PCR) PMID:20412781
- Rgs10: (TS02, RT-PCR) PMID:16964442
- Rgs2: (TS02, RT-PCR) PMID:26160904
- Rhbdf1: (TS02, RT-PCR) PMID:7589805
- Rhd: (TS02, RT-PCR) PMID:16964442
- Rhox5: (TS02, RT-PCR) PMID:20185572
- Rictor: (TS02, western) PMID:33052068
- Rif1: (TS02, RT-PCR) PMID:20412781
- Rmrp: (TS02, RT-PCR) PMID:15895466
- Rn18s: (TS02, RT-PCR) PMID:35554497
- Rnf103: (TS02, RT-PCR) PMID:15282163
- Rnf114: (TS02, RT-PCR) PMID:20412781
- Rnf145 (ring finger protein 145): (TS02, RT-PCR) PMID:16964442
- Rnf20: (TS02, RT-PCR) PMID:25740253
- Rnf24: (TS02, RT-PCR) PMID:19539053
- Rogdi: (TS02, RT-PCR) PMID:20412781
- Ror2: (TS02, RT-PCR) PMID:18351675
- Rora: (TS02, RT-PCR) PMID:20412781
- Rpl19: (TS02, RT-PCR) PMID:10426580
- Rpl3: (TS02, RT-PCR) PMID:16930510
- Rpl31 (ribosomal protein L31): (TS02, RT-PCR) PMID:16930510
- Rpl32: (TS02, RT-PCR) PMID:31406667
- Rpl7: (TS02, RT-PCR) PMID:15806558
- Rpl7l1: (TS02, RT-PCR) PMID:23211737
- Rps14: (TS02, western) PMID:31406667; (TS02, RT-PCR) PMID:31406667
- Rps16: (TS02, RT-PCR) PMID:15806558
- Rps19: (TS02, RT-PCR) PMID:31406667
- Rps6: (TS02, western) PMID:33052068
- Rps6ka1: (TS02, RT-PCR) PMID:15305288
- Rps6ka2: (TS02, RT-PCR) PMID:15305288
- Rps6kb1: (TS02, western) PMID:33052068
- Rptor: (TS02, western) PMID:33052068
- Rrp1: (TS02, northern) PMID:9192856
- Rrp7a (ribosomal RNA processing 7 homolog A): (TS02, RT-PCR) PMID:23211737
- Rsph3a: (TS02, RT-PCR) PMID:16964442
- Rtn4: (TS02, RT-PCR) PMID:27869233
- Runx1t1 (RUNX1 translocation partner 1): (TS02, RT-PCR) PMID:16964442
- Rxra: (TS02, RT-PCR) PMID:20412781
- Rxrb: (TS02, RT-PCR) PMID:20412781
- Sall4: (TS02, RT-PCR) PMID:20412781; (TS02, RT-PCR) PMID:24670652
- Sarnp (SAP domain containing ribonucleoprotein): (TS02, RT-PCR) PMID:20412781
- Sars1: (TS02, RT-PCR)
- Sart1: (TS02, RT-PCR) PMID:20412781
- Satb2: (TS02, RT-PCR) PMID:20412781
- Scaper: (TS02, RT-PCR) PMID:20412781
- Sebox: (TS02, RT-PCR) PMID:20412781; (TS02, RT-PCR) PMID:18753614
- Serpini1: (TS02, RT-PCR) PMID:16964442
- Sertad2: (TS02, RT-PCR) PMID:20412781
- Set: (TS02, RT-PCR) PMID:31406667
- Setd1a (SET domain containing 1A): (TS02, RT-PCR) PMID:24550110; (TS02, RT-PCR) PMID:21123813
- Setd1b: (TS02, RT-PCR) PMID:24550110; (TS02, RT-PCR) PMID:21123813
- Sf1: (TS02, RT-PCR) PMID:31406667; (TS02, RT-PCR) PMID:20412781
- Sf3b1: (TS02, RT-PCR) PMID:23211737
- Sf3b2: (TS02, RT-PCR) PMID:20412781
- Sf3b4: (TS02, RT-PCR) PMID:31900962
- Sf3b6: (TS02, RT-PCR) PMID:23211737
- Shc1: (TS02, RT-PCR) PMID:27385725; (TS02, western) PMID:27385725
- Siah1a: (TS02, RT-PCR) PMID:22132158; (TS02, western) PMID:22132158
- Sin3a (SIN3 transcription regulator family member A): (TS02, RT-PCR) PMID:15919778
- Sin3b: (TS02, RT-PCR) PMID:15919778
- Sirt1: (TS02, RT-PCR) PMID:20644252
- Sirt2: (TS02, RT-PCR) PMID:20644252
- Sirt3: (TS02, RT-PCR) PMID:20644252
- Sirt4: (TS02, RT-PCR) PMID:20644252
- Sirt5: (TS02, RT-PCR) PMID:20644252
- Sirt6: (TS02, RT-PCR) PMID:20644252
- Sirt7: (TS02, RT-PCR) PMID:20644252
- Skp1: (TS02, RT-PCR) PMID:20412781
- Slbp: (TS02, western) PMID:19298784
- Slc16a1: (TS02, RT-PCR) PMID:12056458
- Slc16a3 (solute carrier family 16 (monocarboxylic acid transporters), member 3): (TS02, RT-PCR) PMID:12056458; (TS02, RT-PCR) PMID:18385447
- Slc16a7: (TS02, RT-PCR) PMID:18385447; (TS02, RT-PCR) PMID:12056458
- Slc19a1: (TS02, RT-PCR) PMID:23904512
- Slc2a1 (solute carrier family 2 (facilitated glucose transporter), member 1): (TS02, RT-PCR) PMID:30482269; (TS02, RT-PCR) PMID:9688872; 3 more
- Slc2a12: (TS02, RT-PCR) PMID:15465484
- Slc30a1: (TS02, RT-PCR) PMID:25143461
- Slc30a3: (TS02, RT-PCR) PMID:25143461
- Slc30a4: (TS02, RT-PCR) PMID:25143461
- Slc30a5: (TS02, RT-PCR) PMID:25143461
- Slc35e2: (TS02, RT-PCR) PMID:27869233
- Slc39a10: (TS02, RT-PCR) PMID:25143461; (TS02, RT-PCR) PMID:19539053
- Slc39a6: (TS02, RT-PCR) PMID:25143461
- Slc39a8: (TS02, RT-PCR) PMID:25143461
- Slc46a1 (solute carrier family 46, member 1): (TS02, RT-PCR) PMID:23904512
- Slc6a20a: (TS02, RT-PCR) PMID:19029042
- Slc6a4: (TS02, RT-PCR) PMID:18304982
- Slc6a7: (TS02, RT-PCR) PMID:19029042
- Slc6a9: (TS02, RT-PCR)
- Slc7a5: (TS02, RT-PCR) PMID:19193433
- Slc9a1: (TS02, RT-PCR) PMID:23677982; (TS02, RT-PCR) PMID:9590530
- Slc9a3: (TS02, RT-PCR) PMID:23677982
- Slc9a4: (TS02, RT-PCR) PMID:23677982
- Sltm: (TS02, RT-PCR) PMID:20412781
- Smad1: (TS02, RT-PCR) PMID:20412781
- Smad2: (TS02, RT-PCR) PMID:20412781
- Smad3: (TS02, RT-PCR) PMID:20412781
- Smad4: (TS02, RT-PCR) PMID:20412781
- Smad7: (TS02, RT-PCR) PMID:20412781
- Smarca2: (TS02, RT-PCR) PMID:20412781
- Smarca4: (TS02, western) PMID:24670652; (TS02, RT-PCR) PMID:24670652
- Smarca5: (TS02, RT-PCR) PMID:20412781
- Smarcb1: (TS02, RT-PCR) PMID:20412781
- Smarcc1: (TS02, RT-PCR) PMID:20412781
- Smarcd1: (TS02, RT-PCR) PMID:20412781
- Smarcd2: (TS02, RT-PCR) PMID:20412781
- Smarce1: (TS02, RT-PCR) PMID:20412781
- Smim14: (TS02, RT-PCR) PMID:27869233
- Smn1: (TS02, RT-PCR) PMID:20412781; (TS02, western) PMID:35848514
- Smoc2: (TS02, RT-PCR) PMID:16964442
- Smyd3: (TS02, RT-PCR) PMID:25918436
- Snai1: (TS02, RT-PCR) PMID:20412781; (TS02, RT-PCR) PMID:20046880
- Snai2: (TS02, RT-PCR) PMID:20046880
- Snapc4: (TS02, RT-PCR) PMID:20412781
- Snd1: (TS02, RT-PCR) PMID:23571754
- Snrpg: (TS02, RT-PCR) PMID:37669129
- Sohlh2: (TS02, RT-PCR) PMID:20412781
- Sos1: (TS02, RT-PCR) PMID:15305288
- Sox13: (TS02, RT-PCR) PMID:20412781
- Sox15: (TS02, RT-PCR) PMID:20412781
- Sox2: (TS02, RT-PCR) PMID:20412781; (TS02, RT-PCR) PMID:21543769; 3 more
- Sox6: (TS02, RT-PCR) PMID:20412781
- Sp1: (TS02, immunohistochemistry) PMID:9041129; (TS02, RT-PCR) PMID:18983969; 3 more
- Sp3: (TS02, RT-PCR) PMID:20412781
- Sp4: (TS02, RT-PCR) PMID:20412781
- Spic: (TS02, RT-PCR) PMID:38786074; (TS02, RT-PCR) PMID:20412781
- Spin1: (TS02, RT-PCR) PMID:9053325
- Src: (TS02, RT-PCR) PMID:21901128
- Srcap (Snf2-related CREBBP activator protein): (TS02, RT-PCR) PMID:20412781
- Srf: (TS02, RT-PCR) PMID:20412781
- Ssb: (TS02, RT-PCR) PMID:15895466
- Sspn (sarcospan): (TS02, RT-PCR) PMID:16964442
- Ssrp1: (TS02, RT-PCR) PMID:20412781
- St14: (TS02, RT-PCR) PMID:15848395
- St7: (TS02, RT-PCR) PMID:16964442
- St8sia6: (TS02, RT-PCR) PMID:27869233
- Stat2 (signal transducer and activator of transcription 2): (TS02, RT-PCR) PMID:20412781
- Stat3: (TS02, RT-PCR) PMID:20412781
- Stat4: (TS02, RT-PCR) PMID:20412781
- Stat5b: (TS02, RT-PCR) PMID:20412781
- Stau1: (TS02, western) PMID:18585410
- Stmn1: (TS02, RT-PCR) PMID:1438949
- Stmn3: (TS02, RT-PCR) PMID:27869233
- Stx2: (TS02, RT-PCR) PMID:15685636
- Suds3: (TS02, western) PMID:23123966; (TS02, RT-PCR) PMID:23123966
- Supt6: (TS02, RT-PCR) PMID:27869233; (TS02, RT-PCR) PMID:30846735
- Surf6: (TS02, RT-PCR) PMID:16855206
- Suv39h1: (TS02, RT-PCR) PMID:17015433; (TS02, RT-PCR) PMID:27869233
- Taf12: (TS02, RT-PCR) PMID:20412781
- Taf1d: (TS02, RT-PCR) PMID:37669129
- Taf6: (TS02, RT-PCR) PMID:20412781
- Tardbp: (TS02, RT-PCR) PMID:20014337
- Tbl1xr1: (TS02, RT-PCR) PMID:27869233
- Tbp: (TS02, RT-PCR) PMID:9041129; (TS02, RT-PCR) PMID:20412781
- Tbpl1: (TS02, RT-PCR) PMID:15282163; (TS02, RT-PCR) PMID:20412781
- Tbx19: (TS02, RT-PCR) PMID:20412781
- Tbx3: (TS02, RT-PCR) PMID:20412781
- Tbx4: (TS02, RT-PCR) PMID:20412781
- Tcea1: (TS02, RT-PCR) PMID:20412781
- Tcea3: (TS02, RT-PCR) PMID:20412781
- Tcf12: (TS02, RT-PCR) PMID:20412781
- Tcf20: (TS02, RT-PCR) PMID:20412781
- Tcf4: (TS02, RT-PCR) PMID:20412781
- Tcf7: (TS02, RT-PCR) PMID:20412781
- Tcf7l2: (TS02, RT-PCR) PMID:20412781
- Tcl1: (TS02, RT-PCR) PMID:17676645
- Tdpoz1: (TS02, RT-PCR) PMID:14693377; (TS02, RT-PCR) PMID:11424210
- Tdpoz3: (TS02, RT-PCR) PMID:14693377
- Tdpoz4: (TS02, RT-PCR) PMID:14693377
- Tdpoz5: (TS02, RT-PCR) PMID:14693377
- Tead1: (TS02, RT-PCR) PMID:20412781; (TS02, RT-PCR) PMID:18083014
- Tead2: (TS02, RT-PCR) PMID:18083014; (TS02, RT-PCR) PMID:9169843; 1 more
- Tead4: (TS02, RT-PCR) PMID:17913785; (TS02, RT-PCR) PMID:19289085
- Tef: (TS02, RT-PCR) PMID:20412781
- Terf1: (TS02, RT-PCR) PMID:20412781
- Tes: (TS02, RT-PCR) PMID:20412781
- Tet1: (TS02, RT-PCR) PMID:24670652; (TS02, RT-PCR) PMID:21321204
- Tet3: (TS02, RT-PCR) PMID:21321204
- Tfam: (TS02, RT-PCR) PMID:15895466; (TS02, RT-PCR) PMID:20412781
- Tfap2a: (TS02, RT-PCR) PMID:20412781
- Tfap2b: (TS02, RT-PCR) PMID:16672719
- Tfap2c: (TS02, RT-PCR) PMID:20412781; (TS02, RT-PCR) PMID:16672719
- Tfap2e: (TS02, RT-PCR) PMID:16672719
- Tfap4: (TS02, RT-PCR) PMID:20412781
- Tfb1m: (TS02, RT-PCR) PMID:15895466
- Tfb2m (transcription factor B2, mitochondrial): (TS02, RT-PCR) PMID:15895466
- Tfcp2: (TS02, RT-PCR) PMID:20412781
- Tfcp2l1 (transcription factor CP2-like 1): (TS02, RT-PCR) PMID:20412781
- Tfdp1: (TS02, RT-PCR) PMID:20412781
- Tfdp2: (TS02, RT-PCR) PMID:20412781
- Tfe3: (TS02, RT-PCR) PMID:20412781
- Tgfbr1: (TS02, RT-PCR) PMID:9921650
- Tgif2: (TS02, RT-PCR) PMID:20412781
- Tgm2 (transglutaminase 2, C polypeptide): (TS02, RT-PCR) PMID:8858601; (TS02, northern) PMID:9771644
- Thap4: (TS02, RT-PCR) PMID:20412781
- Thap7: (TS02, RT-PCR) PMID:20412781
- Thoc1: (TS02, RT-PCR) PMID:16705185
- Thoc2: (TS02, RT-PCR) PMID:24315442
- Thoc5: (TS02, RT-PCR) PMID:24315442
- Thra: (TS02, RT-PCR) PMID:20412781
- Timp1: (TS02, RT-PCR) PMID:7743917
- Timp2: (TS02, RT-PCR) PMID:7743917
- Timp3: (TS02, RT-PCR) PMID:7743917
- Tjp1: (TS02, RT-PCR) PMID:9169849
- Tjp2: (TS02, RT-PCR) PMID:18817772
- Tktl1: (TS02, RT-PCR) PMID:24392079
- Tle3: (TS02, RT-PCR) PMID:20412781
- Tle6: (TS02, western) PMID:18804437; (TS02, immunohistochemistry) PMID:18804437
- Tm4sf1: (TS02, RT-PCR) PMID:27869233
- Tmed8: (TS02, RT-PCR) PMID:9136115
- Toe1: (TS02, RT-PCR) PMID:20412781; (TS02, RT-PCR) PMID:36257135
- Tomm6: (TS02, RT-PCR) PMID:20412781
- Tor1aip2: (TS02, RT-PCR) PMID:22871540
- Tox3: (TS02, RT-PCR) PMID:20412781
- Tox4: (TS02, RT-PCR) PMID:20412781
- Tph2: (TS02, RT-PCR) PMID:18304982
- Trim24: (TS02, RT-PCR) PMID:20412781
- Trim28: (TS02, RT-PCR) PMID:20412781
- Trim43a: (TS02, RT-PCR) PMID:19703589
- Trim43b: (TS02, RT-PCR) PMID:19703589
- Trim43c: (TS02, RT-PCR) PMID:19703589
- Trim60: (TS02, RT-PCR) PMID:11424210
- Trim61: (TS02, RT-PCR) PMID:12160726
- Triml1: (TS02, western) PMID:19156909; (TS02, RT-PCR) PMID:19156909
- Trp53: (TS02, northern) PMID:9771644; (TS02, RT-PCR) PMID:20412781
- Trps1: (TS02, RT-PCR) PMID:20412781
- Tsc1: (TS02, RT-PCR) PMID:24209762
- Tsc2: (TS02, RT-PCR) PMID:24209762
- Tsc22d1: (TS02, RT-PCR) PMID:20412781
- Tsc22d4: (TS02, RT-PCR) PMID:20412781
- Ttf1: (TS02, RT-PCR) PMID:20412781
- Tut7: (TS02, RT-PCR) PMID:20412781
- Txnrd3: (TS02, RT-PCR) PMID:27869233
- Ube2a (ubiquitin-conjugating enzyme E2A): (TS02, RT-PCR) PMID:27869233
- Ubl5: (TS02, RT-PCR) PMID:37669129
- Ubp1 (upstream binding protein 1): (TS02, RT-PCR) PMID:20412781
- Ubtf: (TS02, RT-PCR) PMID:20412781
- Ubtfl1: (TS02, RT-PCR) PMID:19915186
- Uhrf1 (ubiquitin-like, containing PHD and RING finger domains, 1): (TS02, RT-PCR) PMID:20412781
- Uhrf2: (TS02, RT-PCR) PMID:20412781
- Unc5c: (TS02, RT-PCR) PMID:19539053
- Unk: (TS02, RT-PCR) PMID:20412781
- Uri1: (TS02, RT-PCR) PMID:20412781
- Usf2 (upstream transcription factor 2): (TS02, RT-PCR) PMID:20412781
- Usp10: (TS02, RT-PCR) PMID:31406667
- Usp2: (TS02, RT-PCR) PMID:16964442
- Uspl1: (TS02, RT-PCR) PMID:27869233
- Vcp: (TS02, RT-PCR) PMID:30476006; (TS02, western) PMID:30476006
- Vezf1: (TS02, RT-PCR) PMID:20412781
- Vps35: (TS02, RT-PCR) PMID:8678978; (TS02, northern) PMID:8678978
- Wbp4: (TS02, RT-PCR) PMID:20412781
- Wdr1: (TS02, RT-PCR) PMID:27994054; (TS02, western) PMID:27994054
- Wdr43: (TS02, RT-PCR) PMID:37669129
- Wdr74: (TS02, RT-PCR) PMID:21799883
- Wnt1 (WNT family member 1): (TS02, RT-PCR) PMID:18351675
- Wnt10b: (TS02, RT-PCR) PMID:18351675
- Wnt11: (TS02, RT-PCR) PMID:18351675
- Wnt16: (TS02, RT-PCR) PMID:18351675
- Wnt2: (TS02, RT-PCR) PMID:18351675
- Wnt3: (TS02, RT-PCR) PMID:18351675
- Wnt3a: (TS02, RT-PCR) PMID:12799076
- Wnt4: (TS02, RT-PCR) PMID:18351675
- Wnt5a: (TS02, RT-PCR) PMID:18351675
- Wnt5b: (TS02, RT-PCR) PMID:18351675
- Wnt7a: (TS02, RT-PCR) PMID:18351675
- Wnt7b: (TS02, RT-PCR) PMID:18351675
- Wnt9b: (TS02, RT-PCR) PMID:18351675
- Wwtr1: (TS02, RT-PCR) PMID:19289085
- Xbp1 (X-box binding protein 1): (TS02, western) PMID:22808162; (TS02, immunohistochemistry) PMID:22808162; 2 more
- Xist: (TS02, RT-PCR) PMID:20185572
- Xrcc6: (TS02, RT-PCR) PMID:20412781
- Yaf2: (TS02, RT-PCR) PMID:14557078
- Yap1: (TS02, RT-PCR) PMID:19289085
- Ybx2: (TS02, western) PMID:11566752
- Yes1: (TS02, RT-PCR) PMID:21901128
- Yy1: (TS02, western) PMID:28682643; (TS02, RT-PCR) PMID:20412781
- Zar1: (TS02, RT-PCR) PMID:12539046
- Zbed4: (TS02, RT-PCR) PMID:20412781
- Zbed6: (TS02, RT-PCR) PMID:27869233
- Zbtb17: (TS02, RT-PCR) PMID:20412781
- Zbtb20: (TS02, RT-PCR) PMID:20412781
- Zbtb21: (TS02, RT-PCR) PMID:20412781
- Zbtb22: (TS02, RT-PCR) PMID:20412781
- Zbtb24: (TS02, RT-PCR) PMID:20412781
- Zbtb33: (TS02, RT-PCR) PMID:20412781
- Zbtb35: (TS02, RT-PCR) PMID:20412781
- Zbtb37: (TS02, RT-PCR) PMID:20412781
- Zbtb41: (TS02, RT-PCR) PMID:20412781
- Zbtb43: (TS02, RT-PCR) PMID:20412781
- Zbtb44: (TS02, RT-PCR) PMID:20412781
- Zbtb46: (TS02, RT-PCR) PMID:20412781
- Zbtb5: (TS02, RT-PCR) PMID:20412781
- Zbtb7a: (TS02, RT-PCR) PMID:20412781
- Zbtb7b: (TS02, RT-PCR) PMID:20412781
- Zbtb8b: (TS02, RT-PCR) PMID:20412781
- Zc3h10: (TS02, RT-PCR) PMID:20412781
- Zc3h13: (TS02, RT-PCR) PMID:20412781
- Zc3h15: (TS02, RT-PCR) PMID:20412781
- Zc3h4: (TS02, RT-PCR) PMID:33246328
- Zc3h6: (TS02, RT-PCR) PMID:20412781
- Zc3h8: (TS02, RT-PCR) PMID:20412781
- Zc3hav1: (TS02, RT-PCR) PMID:20412781
- Zcchc14 (zinc finger, CCHC domain containing 14): (TS02, RT-PCR) PMID:20412781
- Zdhhc13: (TS02, RT-PCR) PMID:20412781
- Zdhhc16: (TS02, RT-PCR) PMID:20412781
- Zdhhc17: (TS02, RT-PCR) PMID:20412781
- Zdhhc20: (TS02, RT-PCR) PMID:20412781
- Zdhhc3: (TS02, RT-PCR) PMID:20412781
- Zdhhc4: (TS02, RT-PCR) PMID:20412781
- Zdhhc5: (TS02, RT-PCR) PMID:20412781
- Zdhhc7 (zinc finger, DHHC domain containing 7): (TS02, RT-PCR) PMID:20412781
- Zeb1: (TS02, RT-PCR) PMID:20412781
- Zfhx3: (TS02, RT-PCR) PMID:20412781
- Zfp111: (TS02, RT-PCR) PMID:20412781
- Zfp113: (TS02, RT-PCR) PMID:20412781
- Zfp14: (TS02, RT-PCR) PMID:27869233
- Zfp143: (TS02, RT-PCR) PMID:20412781
- Zfp148: (TS02, RT-PCR) PMID:20412781
- Zfp212: (TS02, RT-PCR) PMID:20412781
- Zfp219: (TS02, RT-PCR) PMID:20412781
- Zfp236: (TS02, RT-PCR) PMID:20412781
- Zfp239: (TS02, RT-PCR) PMID:20412781
- Zfp260: (TS02, RT-PCR) PMID:20412781
- Zfp280b: (TS02, RT-PCR) PMID:20412781
- Zfp280c: (TS02, RT-PCR) PMID:20412781
- Zfp280d: (TS02, RT-PCR) PMID:20412781
- Zfp282: (TS02, RT-PCR) PMID:20412781
- Zfp292: (TS02, RT-PCR) PMID:20412781
- Zfp296: (TS02, RT-PCR) PMID:20412781
- Zfp318: (TS02, RT-PCR) PMID:20412781
- Zfp322a: (TS02, RT-PCR) PMID:20412781
- Zfp324: (TS02, RT-PCR) PMID:20412781
- Zfp334: (TS02, RT-PCR) PMID:20412781
- Zfp346: (TS02, RT-PCR) PMID:20412781
- Zfp35: (TS02, RT-PCR) PMID:20412781
- Zfp352: (TS02, RT-PCR) PMID:11424210; (TS02, RT-PCR) PMID:12420299
- Zfp36 (zinc finger protein 36): (TS02, RT-PCR) PMID:20412781
- Zfp367: (TS02, RT-PCR) PMID:20412781
- Zfp385a: (TS02, RT-PCR) PMID:20412781
- Zfp386: (TS02, RT-PCR) PMID:20412781
- Zfp397: (TS02, RT-PCR) PMID:20412781
- Zfp398: (TS02, RT-PCR) PMID:20412781
- Zfp41: (TS02, RT-PCR) PMID:20412781
- Zfp410: (TS02, RT-PCR) PMID:20412781
- Zfp420: (TS02, RT-PCR) PMID:27869233
- Zfp423 (zinc finger protein 423): (TS02, RT-PCR) PMID:20412781
- Zfp426: (TS02, RT-PCR) PMID:20412781
- Zfp445: (TS02, RT-PCR) PMID:20412781
- Zfp446: (TS02, RT-PCR) PMID:20412781
- Zfp451: (TS02, RT-PCR) PMID:20412781
- Zfp472 (zinc finger protein 472): (TS02, RT-PCR) PMID:20412781
- Zfp473: (TS02, RT-PCR) PMID:20412781
- Zfp507: (TS02, RT-PCR) PMID:20412781
- Zfp513: (TS02, RT-PCR) PMID:20412781
- Zfp523: (TS02, RT-PCR) PMID:20412781
- Zfp553: (TS02, RT-PCR) PMID:20412781
- Zfp566: (TS02, RT-PCR) PMID:20412781
- Zfp57: (TS02, RT-PCR) PMID:20412781
- Zfp592: (TS02, RT-PCR) PMID:20412781
- Zfp593: (TS02, RT-PCR) PMID:20412781
- Zfp598: (TS02, RT-PCR) PMID:20412781
- Zfp599: (TS02, RT-PCR) PMID:20412781
- Zfp60: (TS02, RT-PCR) PMID:20412781
- Zfp609: (TS02, RT-PCR) PMID:20412781
- Zfp617: (TS02, RT-PCR) PMID:20412781
- Zfp622: (TS02, RT-PCR) PMID:20412781
- Zfp623: (TS02, RT-PCR) PMID:20412781
- Zfp638: (TS02, RT-PCR) PMID:20412781
- Zfp639 (zinc finger protein 639): (TS02, RT-PCR) PMID:20412781
- Zfp644 (zinc finger protein 644): (TS02, RT-PCR) PMID:20412781
- Zfp653: (TS02, RT-PCR) PMID:20412781
- Zfp654: (TS02, RT-PCR) PMID:20412781
- Zfp655: (TS02, RT-PCR) PMID:20412781
- Zfp668: (TS02, RT-PCR) PMID:20412781
- Zfp677: (TS02, RT-PCR) PMID:20412781
- Zfp68: (TS02, RT-PCR) PMID:20412781
- Zfp687 (zinc finger protein 687): (TS02, RT-PCR) PMID:20412781
- Zfp689: (TS02, RT-PCR) PMID:20412781
- Zfp7 (zinc finger protein 7): (TS02, RT-PCR) PMID:20412781
- Zfp704: (TS02, RT-PCR) PMID:20412781
- Zfp710 (zinc finger protein 710): (TS02, RT-PCR) PMID:20412781
- Zfp74: (TS02, RT-PCR) PMID:20412781
- Zfp740: (TS02, RT-PCR) PMID:20412781
- Zfp750: (TS02, RT-PCR) PMID:20412781
- Zfp770: (TS02, RT-PCR) PMID:38786074
- Zfp775: (TS02, RT-PCR) PMID:20412781
- Zfp788: (TS02, RT-PCR) PMID:20412781
- Zfp790: (TS02, RT-PCR) PMID:20412781
- Zfp809: (TS02, RT-PCR) PMID:20412781
- Zfp810: (TS02, RT-PCR) PMID:20412781
- Zfp830 (zinc finger protein 830): (TS02, RT-PCR) PMID:20412781
- Zfp871: (TS02, RT-PCR) PMID:20412781
- Zfp944: (TS02, RT-PCR) PMID:20412781
- Zfp979: (TS02, RT-PCR) PMID:20412781
- Zfpl1: (TS02, RT-PCR) PMID:20412781
- Zfr: (TS02, RT-PCR) PMID:20412781
- Zgpat (zinc finger, CCCH-type with G patch domain): (TS02, RT-PCR) PMID:20412781
- Zhx3 (zinc fingers and homeoboxes 3): (TS02, RT-PCR) PMID:20412781
- Zkscan1: (TS02, RT-PCR) PMID:20412781
- Zkscan14: (TS02, RT-PCR) PMID:20412781
- Zkscan17: (TS02, RT-PCR) PMID:20412781
- Zkscan6: (TS02, RT-PCR) PMID:20412781
- Zkscan8: (TS02, RT-PCR) PMID:20412781
- Zmat2: (TS02, RT-PCR) PMID:20412781
- Zmat3: (TS02, RT-PCR) PMID:20412781
- Zmat5: (TS02, RT-PCR) PMID:20412781
- Zmiz2: (TS02, RT-PCR) PMID:20412781
- Zmym2: (TS02, RT-PCR) PMID:20412781
- Zmynd11: (TS02, RT-PCR) PMID:20412781
- Zmynd8 (zinc finger, MYND-type containing 8): (TS02, RT-PCR) PMID:20412781
- Zp1: (TS02, RT-PCR) PMID:16964442
- Zp4-ps: (TS02, RT-PCR) PMID:17015433
- Zrsr2-ps1: (TS02, RT-PCR) PMID:7870588; (TS02, RT-PCR) PMID:7729597
- Zscan10: (TS02, RT-PCR) PMID:16971461
- Zscan12: (TS02, RT-PCR) PMID:20412781
- Zscan20: (TS02, RT-PCR) PMID:20412781
- Zscan21: (TS02, RT-PCR) PMID:20412781
- Zscan4d: (TS02, RT-PCR) PMID:38786074
- Zscan5b: (TS02, RT-PCR) PMID:20412781
- Zwint: (TS02, RT-PCR)
- Zxdc: (TS02, RT-PCR) PMID:20412781
- Zyx: (TS02, RT-PCR) PMID:20412781

Identifier: EMAPA:36042
Parent terms: is a early conceptus
Child terms with annotated genes: second polar body (15); 2-cell stage embryo (650)
